Relations of Homo sapiens BIRC7 in curated interaction databases, through Pathway Commons

BIRC7 interacts with AURKC (IntAct/BioGRID) [PMID 32296183]; BCAR1 (BioGRID) [PMID 33001583]; BHMT2 (BioGRID) [PMID 33961781]; BIRC2 (IntAct/BioGRID) [PMID 21113135, 22711539, 25416956, 26186194, 28514442, 31515488 and 1 more]; BOLA1 (IntAct/BioGRID) [PMID 32296183]; BOLA2 (BioGRID) [PMID 32296183]; BOLA2B (BioGRID) [PMID 32296183]; CASP3 (IntAct/BioGRID/HPRD) [PMID 11024045, 11084335, 23563149]; CASP7 (BioGRID/HPRD) [PMID 11024045]; CASP9 (IntAct/BioGRID/HPRD) [PMID 11024045, 11084335, 11801603, 25416956, 31515488, 32296183]; CCAT1 (BioGRID) [PMID 28470345]; CLCN7 (IntAct/BioGRID) [PMID 26186194, 28514442, 33961781]; DDX3Y (BioGRID) [PMID 33961781]; DDX6 (IntAct/BioGRID) [PMID 25416956, 31515488, 32296183]; DHRS4 (IntAct/BioGRID) [PMID 26186194, 28514442, 33961781]; DIABLO (BIND/IntAct/BioGRID/HPRD) [PMID 11801603, 12620238, 16729033, 22902369, 26186194, 26412467 and 2 more]; FAM124B (IntAct/BioGRID) [PMID 25416956]; GTF2A1 (IntAct/BioGRID) [PMID 32296183]; HTRA2 (IntAct/BioGRID/HPRD) [PMID 11801603, 26186194, 28514442, 33961781]; KANK2 (IntAct/BioGRID) [PMID 32296183]; LCOR (IntAct/BioGRID) [PMID 32296183]; LMO4 (IntAct/BioGRID) [PMID 32296183]; NFKBIB (IntAct/BioGRID) [PMID 26186194, 28514442, 33961781]; NTAQ1 (IntAct/BioGRID) [PMID 32296183]; OSTM1 (IntAct/BioGRID) [PMID 26186194, 28514442, 33961781].
BIRC7 interacts with PCNT (IntAct/BioGRID) [PMID 26186194, 28514442, 33961781]; PGAM2 (BioGRID) [PMID 33961781]; PHF1 (IntAct/BioGRID) [PMID 25416956, 31515488]; POLR1C (IntAct/BioGRID) [PMID 25416956, 32296183]; PRR35 (IntAct/BioGRID) [PMID 32296183]; PSMB1 (IntAct/BioGRID) [PMID 32296183]; PTCD3 (BioGRID) [PMID 21516116]; QARS1 (IntAct/BioGRID) [PMID 32296183]; RAF1 (BioGRID) [PMID 22711539]; RPS27A (DIP) [PMID 22902369]; SOX5 (IntAct/BioGRID) [PMID 32296183]; SPAG9 (IntAct/BioGRID) [PMID 28514442]; TAB1 (BioGRID) [PMID 11865055]; TEPSIN (IntAct/BioGRID) [PMID 32296183]; TLE5 (IntAct/BioGRID) [PMID 25416956, 31515488, 32296183]; TNPO2 (IntAct/BioGRID) [PMID 32296183]; TSGA10IP (IntAct/BioGRID) [PMID 32296183]; TTPA (IntAct/BioGRID) [PMID 32296183]; UBA1 (IntAct) [PMID 25260751]; UBA52 (DIP) [PMID 22902369]; UBB (DIP) [PMID 22902369]; UBC (IntAct/DIP/BioGRID) [PMID 22902369]; UBE2D1 (BioGRID) [PMID 21113135]; UBE2D2 (IntAct/DIP/BioGRID) [PMID 16729033, 21113135, 22902369]; UBE2D3 (BioGRID) [PMID 21113135].
BIRC7 interacts with UBE2E1 (BioGRID) [PMID 21113135]; UBE2I (BioGRID) [PMID 21113135]; UBE2K (IntAct/BioGRID) [PMID 19549727, 32814053]; UBE2N (IntAct) [PMID 25260751]; UBE2V1 (IntAct) [PMID 25260751]; USP2 (IntAct/BioGRID) [PMID 32296183]; VPS37C (IntAct/BioGRID) [PMID 32296183]; WIZ (BioGRID) [PMID 26186194]; XAF1 (IntAct/BioGRID) [PMID 17613533, 32296183]; XIAP (IntAct/BioGRID) [PMID 22711539, 26186194, 28514442, 33961781]; XPNPEP3 (BioGRID) [PMID 33961781]; ZC3H7A (IntAct/BioGRID) [PMID 26186194, 28514442, 33961781].